# beta-glucosidase activity

Organism: Candida tropicalis MYA-3404
Source: Gene Ontology annotations
Aspect: molecular function
Evidence codes: IEA electronic annotation

Catalysis of the hydrolysis of terminal, non-reducing beta-D-glucose residues with release of beta-D-glucose.

Genes annotated directly (1):
- KRE6 (beta-glucan synthesis-associated protein): enables, IEA

Further genes annotated to more specific terms (4):
- ENG1 (endo-1,3(4)-beta-glucanase)
- CTRG_06142 (hydrolase)
- SUN41 (putative glucosidase)
- XOG1 (glucan 1,3-beta-glucosidase)

Identifier: GO:0008422
Synonyms: beta-D-glucosidase activity; beta-glucoside glucohydrolase activity
Parent terms: is a glucosidase activity
Child terms with annotated genes: glucan exo-1,3-beta-glucosidase activity (2); glucan endo-1,3-beta-D-glucosidase activity (1); steryl-beta-glucosidase activity (1)
